# serpinf1

Organism: Homo sapiens
Source: Harmonizome dataset GeneRIF Biological Term Annotations
Set type: biological term
Association: gene-biological term associations from literature-supported statements describing functions of genes
Measurement: association by literature curation

serpin peptidase inhibitor, clade F (alpha-2 antiplasmin, pigment epithelium derived factor), member 1. The protein encoded by this gene is a member of the serpin family, although it does not display the serine protease inhibitory activity shown by many of the other serpin family members. The encoded protein is secreted and strongly inhibits angiogenesis. In addition, this protein is a neurotrophic factor involved in neuronal differentiation in retinoblastoma cells.[provided by RefSeq, Mar 2011] (NCBI Entrez Gene Database, 5176)

Genes (2):
- SERPINF1 (serpin family F member 1)
- TNPO3 (transportin 3)
